pattern recognition receptor activity
Homo sapiens, Harmonizome dataset GO Molecular Function Annotations

Combining with a pathogen-associated molecular pattern (PAMP), a structure conserved among microbial species, or damage-associated molecular pattern (DAMP), an endogenous molecule released from damaged cells), to initiate a change in cell activity. (Gene Ontology, GO_0038187)

Link: http://amigo.geneontology.org/amigo/term/GO:0038187
Set type: molecular function
Association: gene-molecular function associations from curated gene annotations
Measurement: association by literature curation

Genes (17):
- FCN1 (ficolin 1)
- TLR4 (toll like receptor 4)
- CD36 (CD36 molecule (CD36 blood group))
- CD14 (CD14 molecule)
- PGLYRP3 (peptidoglycan recognition protein 3)
- PGLYRP1 (peptidoglycan recognition protein 1)
- LY96 (lymphocyte antigen 96)
- CLEC7A (C-type lectin domain containing 7A)
- PGLYRP4 (peptidoglycan recognition protein 4)
- TLR2 (toll like receptor 2)
- COLEC12 (collectin subfamily member 12)
- MARCO (macrophage receptor with collagenous structure)
- DMBT1 (deleted in malignant brain tumors 1)
- PTAFR (platelet activating factor receptor)
- PGLYRP2 (peptidoglycan recognition protein 2)
- SCARB1 (scavenger receptor class B member 1)
- TRIM5 (tripartite motif containing 5)
